Gene list: OCTREOTIDE
Species: Homo sapiens
Database: Enrichr library DGIdb Drug Targets 2024
Set type: protein targets of a drug or compound
Resource: https://dgidb.org/

Genes (10):
SSTR2 SSTR5 KLK3 SSTR1 TG MPO LPAR2 PIK3CB PIK3CG IGFBP1
